moderately severe hemophilia A
Homo sapiens, GenCC gene-disease validity submissions

Identifier: MONDO:0015720

Genes (1):
- F8 (coagulation factor VIII): supportive (x-linked, Orphanet) PMID:20301578
